membrane fusion
Dictyostelium discoideum, Gene Ontology annotations

The membrane organization process that joins two lipid bilayers to form a single membrane.

Identifier: GO:0061025
Synonyms: cellular membrane fusion
Parent terms: is a membrane organization
Child terms with annotated genes: organelle membrane fusion (46)
Aspect: biological process
Evidence codes: IBA biological aspect of ancestor; IDA direct assay; IEA electronic annotation

Genes annotated directly (2):
- rtoA (hypothetical protein): involved in, IDA PMID:10747962
- DDB_G0275331 (hypothetical protein): involved in, IBA

Genes annotated directly: involved in, IEA (5):
DDB_G0267590, DDB_G0281429, DDB_G0286811, sec20, syn1B

Further genes annotated to more specific terms (43):
- cnrF (EF-hand domain-containing protein)
- DDB_G0268452 (v-SNARE family protein)
- DDB_G0269942 (hypothetical protein)
- DDB_G0275765 (hypothetical protein)
- DDB_G0276227 (ADP-ribosylation factor-related)
- DDB_G0279731 (hypothetical protein)
- DDB_G0279823 (hypothetical protein)
- DDB_G0283011 (hypothetical protein)
- DDB_G0283831 (hypothetical protein)
- DDB_G0285365 (hypothetical protein)
- DDB_G0293712 (longin domain-containing protein)
- DDB_G0294571 (Rab GTPase)
- pip5k3 (1-phosphatidylinositol-3-phosphate 5-kinase)
- prpf4B (DYRK family protein kinase)
- rab7A (Rab GTPase)
- rab7B (Rab GTPase)
- rabK1 (Rab GTPase)
- rabK2 (Rab GTPase domain-containing protein)
- rabK3 (Rab GTPase domain-containing protein)
- rabL (GTP binding protein RARE7L)
- rabM (Rab GTPase)
- rabN1 (Rab GTPase)
- rabN2 (Rab GTPase)
- sir2A (NAD(+)-dependent deacetylase, silent information regulator protein family protein)
- sybA (synaptobrevin domain-containing protein)
- sybB (synaptobrevin domain-containing protein)
- syn10 (hypothetical protein)
- syn16A (t-SNARE family protein)
- syn16B (t-SNARE family protein)
- syn1A (t-SNARE family protein)
- syn5 (t-SNARE family protein)
- syn7A (syntaxin 7)
- syn7B (hypothetical protein)
- syn8A (syntaxin 8)
- syn8B (hypothetical protein)
- vamp7A (longin domain-containing protein)
- vamp7B (longin domain-containing protein)
- vps41 (7-fold repeat in clathrin and VPS proteins repeat-containing protein)
- vps8 (RING zinc finger-containing protein)
- vti1A (v-SNARE family protein)
- vti1B (hypothetical protein)
- yipf5 (Yip1 domain-containing protein)
- ykt6 (longin domain-containing protein)
